# Reduced factor X activity

Organism: Homo sapiens
Source: Human Phenotype Ontology gene annotations

Reduced activity of coagulation factor X. The extrinsic and intrinsic pathways converge at factor X (fX). The extrinsic pathway activates fX by means of d factor VII with its cofactor, tissue factor. The intrinsic pathway activates fX by means of the tenase complex (Ca2+ and factors VIIIa, IXa and X) on the surface of activated platelets. Factor Xa in turn activates prothrombin (factor II) to thrombin (factor IIa).

Genes with this phenotype in their diseases (3):
- VKORC1 (vitamin K epoxide reductase complex subunit 1): Hereditary combined deficiency of vitamin K-dependent clotting factors (ORPHA:98434, frequent); vitamin K-dependent clotting factors, combined deficiency of, type 2 (OMIM:607473)
- F10 (coagulation factor X): congenital factor X deficiency (OMIM:227600, 1/1); Congenital factor X deficiency (ORPHA:328, obligate)
- GGCX (gamma-glutamyl carboxylase): vitamin K-dependent clotting factors, combined deficiency of, type 1 (OMIM:277450, 4/4); body skin hyperlaxity due to vitamin K-dependent coagulation factor deficiency (OMIM:610842, 4/4); Hereditary combined deficiency of vitamin K-dependent clotting factors (ORPHA:98434, frequent)

Further genes annotated to more specific terms (1):
- ANO6 (anoctamin 6)

Identifier: HP:0008321
Synonyms: Decreased factor x activity
Parent terms: is a Abnormality of the common coagulation pathway
Child terms with annotated genes: Factor X activation deficiency (1)
